Therapeutic Target Database, clinical trial target

Drugs by highest clinical status
Phase 1: Aleplasinin (inhibitor)
Terminated: XR-1853 (modulator); T-686 (inhibitor); XR-5082 (inhibitor); BX-044 (inhibitor)

Function: Serine protease inhibitor. This inhibitor acts as 'bait' for tissue plasminogen activator, urokinase, protein C and matriptase-3/TMPRSS7. Its rapid interaction with PLAT may function as a major control point in the regulation offibrinolysis.
Synonyms: Serpin; PAI
Gene: SERPINE1; SERPINB2; SERPINA5
Target: Plasminogen activator inhibitor (PAI)
